Organism: Mus musculus
Source: Gene Ontology annotations
Aspect: biological process
Evidence codes: IBA biological aspect of ancestor; IDA direct assay; IEA electronic annotation; IMP mutant phenotype; ISO sequence orthology; ISS sequence or structural similarity

Genes annotated directly (6):
- Hacl1 (2-hydroxyacyl-CoA lyase 1): involved in, IMP PMID:28629946; ISS; IBA; ISO; 1 more
- Hao1 (hydroxyacid oxidase 1, liver): involved in, ISS; IEA; ISO
- Slc27a2: involved in, IEA; ISO
- Phyh (phytanoyl-CoA hydroxylase): acts upstream of or within, IDA PMID:12915479; IDA PMID:9326939 | involved in, IEA; IBA; ISO
- Hacl2 (2-hydroxyacyl-CoA lyase 2): involved in, ISS; IEA; ISO
- Pex13 (peroxisomal biogenesis factor 13): acts upstream of or within, IMP (occurs in fibroblast; occurs in skin) PMID:12897163

GO term: fatty acid alpha-oxidation
A metabolic pathway by which 3-methyl branched fatty acids are degraded. These compounds are not degraded by the normal peroxisomal beta-oxidation pathway, because the 3-methyl blocks the dehydrogenation of the hydroxyl group by hydroxyacyl-CoA dehydrogenase. The 3-methyl branched fatty acid is converted in several steps to pristenic acid, which can then feed into the beta-oxidative pathway.
Identifier: GO:0001561
Parent terms: is a fatty acid catabolic process; is a fatty acid oxidation
